Organism: Homo sapiens
Source: CellMarker 2.0
Tissue: Brain
Condition: normal

Marker genes (20):
- HOXA9 (homeobox A9): experiment (PMID 33069917)
- LMAN2 (lectin, mannose binding 2): experiment (PMID 33069917)
- MAML2 (mastermind like transcriptional coactivator 2): experiment (PMID 33069917)
- PHF5A (PHD finger protein 5A): experiment (PMID 33069917)
- PRR7 (proline rich 7, synaptic): experiment (PMID 33069917)
- PRR7-AS1 (PRR7 antisense RNA 1): experiment (PMID 33069917)
- SATB1 (SATB homeobox 1): experiment (PMID 33069917)
- SBNO2 (strawberry notch homolog 2): experiment (PMID 33069917)
- SKAP2 (src kinase associated phosphoprotein 2): experiment (PMID 33069917)
- SLC2A13 (solute carrier family 2 member 13): experiment (PMID 33069917)
- SPATA7 (spermatogenesis associated 7): experiment (PMID 33069917)
- SPRED2 (sprouty related EVH1 domain containing 2): experiment (PMID 33069917)
- TBC1D5 (TBC1 domain family member 5): experiment (PMID 33069917)
- TEF (TEF transcription factor, PAR bZIP family member): experiment (PMID 33069917)
- TMED10 (transmembrane p24 trafficking protein 10): experiment (PMID 33069917)
- TNFSF15 (TNF superfamily member 15): experiment (PMID 33069917)
- TRIM25 (tripartite motif containing 25): experiment (PMID 33069917)
- TSPAN14 (tetraspanin 14): experiment (PMID 33069917)
- UQCRQ (ubiquinol-cytochrome c reductase complex III subunit VII): experiment (PMID 33069917)
- ZFP90 (ZFP90 zinc finger protein): experiment (PMID 33069917)

Cell type: Effector memory CD4+ T cell, Brain
Cell Ontology: CL:0000905
Papers: Variant-to-Gene-Mapping Analyses Reveal a Role for the Hypothalamus in Genetic Susceptibility to Inflammatory Bowel Disease. Cellular and molecular gastroenterology and hepatology 2020 (PMID 33069917)
